# FLUTOLANIL

Organism: Homo sapiens
Source: DSigDB
Evidence: PubChem bioassay activity

Targets (3):
- AHR (aryl hydrocarbon receptor): AhR Potency (uM) 6.11306 uM; Potency 9.6885 uM
- AR (androgen receptor): Potency 39.8107 uM
- NR1I2 (nuclear receptor subfamily 1 group I member 2): Potency 44.6684 uM
